Organism: Homo sapiens
Source: Rat Genome Database disease ontology annotations
Evidence codes: EXP inferred from experiment; IAGP association of genotype and phenotype

Genes annotated directly (1):
- DUOX2 (dual oxidase 2): EXP from CTD; IAGP from ClinVar; IAGP from OMIM; 21 more

Disease: thyroid dyshormonogenesis 6
A familial thyroid dyshormonogenesis that has material basis in homozygous or compound heterozygous mutation in DUOX2 on chromosome 15q21.1.
Identifier: DOID:0112189
Synonyms: congenital hypothyroidism due to dyshormonogenesis 6; DUOX2-RELATED CONDITION; DUOX2-RELATED DISORDERS; genetic defect in thyroid hormonogenesis 6; TDH6
Parent terms: is a autosomal recessive disease; is a familial thyroid dyshormonogenesis
